Set: Infectious mononucleosis
Species: Homo sapiens
Database: Enrichr library Jensen DISEASES
Set type: genes associated with a disease
Resource: http://diseases.jensenlab.org/

Genes (13):
AHSG, CD4, CD40LG, CD79A, CD84, CD8A, GOLIM4, IL2, MAPRE3, RALY, SH2D1A, SLAMF1, TNFRSF8
